ORAI2 (Homo sapiens): relations recorded in curated interaction databases

ORAI2 interacts with COPS6 (IntAct/BioGRID/HPRD) [PMID 16169070]; CRACR2A (IntAct) [PMID 20418871]; GDF9 (IntAct/BioGRID/HPRD) [PMID 16169070]; MED31 (IntAct/BioGRID/HPRD) [PMID 16169070]; SETDB1 (IntAct/BioGRID/HPRD) [PMID 16169070]; STIM1 (IntAct/DIP) [PMID 19706554]; TRPC3 (IntAct/DIP) [PMID 17360584]; UNC119 (IntAct/BioGRID/HPRD) [PMID 16169070]; VIRMA (BioGRID) [PMID 29507755].